# SATB1 (SATB homeobox 1)

Organism: Homo sapiens
Source: ChEA3 tissue library, brain
Content: genes co-expressed with the factor in samples of this tissue

Co-expressed genes (300):
GRIA3, NRXN1, GRIA2, KALRN, PTPRT, MAP2, TSPYL1, CADM2, SLC4A10, GPRASP1, KCNC2, STXBP5, NEGR1, KCNV1, DLGAP1, SORL1, REPS2, KCNB1, OXR1, ATP6V1A, SCN1A, PEX5L, MEF2C, DOCK3, CPEB3,
EPS15, ADGRB3, FBXW7, MYO5A, FRMPD4, ANK2, SV2B, HCN1, SCN2A, GRM5, GRIN2A, KCNA2, SYT1, PLCB1, UNC80, SCN8A, SGIP1, GABRB2, CREG2, CSMD1, STXBP5L, HERC1, ZNF365, GABRA1, CDKL5,
TMOD2, OPTN, HLF, LSAMP, UNC13A, IPCEF1, KCNMA1, MYRIP, MAPK10, DLG2, MRTFB, VSNL1, GLS, ATP6V1C1, UNC13C, C11orf87, CACNB4, GDA, CHL1, NECAB1, RGS7BP, GRIK2, NAPB, KCNH1, CCDC85A,
DNAJC6, RGPD6, KIF3A, CPEB4, PPM1A, NTRK3, FMN1, ATXN1, RXFP1, FUT9, RABGAP1L, KCNQ5, ARHGEF9, PREPL, PRKCA, SERPINI1, KCNS2, SMARCA2, CNTN1, RGS6, TRHDE, GUCY1B1, AK5, GLRA3, ARFGEF3,
CLVS2, FRRS1L, KCNQ3, CHN1, NAP1L2, KCTD16, ERICH3, GABRG2, DOK6, RORB, SLC24A2, AAK1, PTPN4, ARHGAP26, ATP2B2, PJA2, PRKCB, PPFIA2, RTN4, HIVEP2, GRIA4, FRY, NBEA, CBLN2, KRT222,
UNC79, SAMD12, HECW1, CLASP2, NSF, ST8SIA5, LRFN5, RB1CC1, PRKACB, DNM3, KIF5C, ARHGAP20, HTR2A, PCLO, ARHGAP21, ZYG11B, EIF4A2, CDK14, ANKS1B, VSTM2A, AKT3, CYRIA, AJAP1, RAPGEF4, CES4A,
PDE4DIP, SHC3, DOCK9, KIAA1549L, NALCN, ASTN1, PIK3R1, LONRF2, DCAF6, DYNC1I1, NR3C2, MFSD6, BRINP2, PLPPR4, ACSL6, PPP2R2B, RASGRF2, ERC2, PRKCE, ITPR1, JAKMIP1, AKAP11, RGS4, ADAM22, OPCML,
MYCBP2, CAMSAP2, DCLK1, DNAJB14, GABRA2, RAPGEF2, TRIM2, ADCY2, PSD3, RIMS1, ATP6V1B2, SLC2A13, SERINC1, CELF2, MCF2L2, SGTB, KIAA0319, NAPG, YPEL2, SNAP25, INPP4A, LRRTM3, OGA, C1QL3, KCNH5,
LMTK2, UBR3, C1orf115, ATP9A, NLK, AKAP6, ST8SIA3, SLC7A14, SPARCL1, SORBS1, SVOP, TNR, RGS7, ZNF25, TSPOAP1, SPTBN1, STEAP2, NRCAM, SYT16, CSRNP3, TTLL7, BTBD8, RIMBP2, MAST3, CALM1,
OTOGL, SCN3B, LRP1B, LRRTM2, MAP1A, GPM6A, TMEM132B, CCDC88A, ABCA5, NFAT5, PHF24, PDZD2, SYN2, PCSK2, YWHAG, EFR3A, SRPK2, SNAP91, TESPA1, VPS13D, SEPTIN7, ATP8A2, MAGI2, RAB3C, ARHGEF12,
CTNNA2, CDH8, NCOA7, TRIM23, MOAP1, HSPA12A, ANK3, PI4KA, LMBRD2, ARHGAP32, CDC42BPA, LMO3, RAB11FIP4, SNTG1, KPNA5, SH3GL3, CHRM3, CAMK2A, NR1D2, RUFY3, SPTAN1, CCSAP, PPP3CB, CHIC1, PPP2R2C,
AP3B2, LNX1, ATRNL1, HS6ST3, ENC1, RASGEF1A, SECISBP2L, RAB6B, TAFA2, RTN3, BEND6, PALM2AKAP2, PPP1R9A, GPR179, CTNND2, PCDH9, BMPR2, SYNE1, SYT11, DIRAS2, CDH9, FAM135B, APC, CNKSR2, SEMA3E
